# uropod organization

Organism: Mus musculus
Source: Gene Ontology annotations
Aspect: biological process
Evidence codes: IMP mutant phenotype

A process that is carried out at the cellular level which results in the assembly, arrangement of constituent parts, or disassembly of a uropod, a rigid membrane projection with related cytoskeletal components at the trailing edge of a lymphocyte or other cell in the process of migrating or being activated.

Genes annotated directly (2):
- Myh9 (myosin, heavy polypeptide 9, non-muscle): acts upstream of or within, IMP PMID:15064761
- Coro1a (coronin, actin binding protein 1A): acts upstream of or within, IMP PMID:16902139

Identifier: GO:0032796
Synonyms: uropod organisation
Parent terms: is a plasma membrane bounded cell projection organization
